# Atrial Premature Complexes

Organism: Homo sapiens
Source: Enrichr library DisGeNET
Set type: genes associated with a disease
Resource: https://www.disgenet.org

Genes (105):
- ABCB6 (ATP binding cassette subfamily B member 6 (LAN blood group))
- ACTC1 (actin alpha cardiac muscle 1)
- AFAP1 (actin filament associated protein 1)
- AGER (advanced glycosylation end-product specific receptor)
- APC (APC regulator of Wnt signaling pathway)
- APC2 (APC regulator of Wnt signaling pathway 2)
- ARHGEF4 (Rho guanine nucleotide exchange factor 4)
- BCL2 (BCL2 apoptosis regulator)
- BCL2L11 (BCL2 like 11)
- BID (BH3 interacting domain death agonist)
- BLM (BLM RecQ like helicase)
- BRAF (B-Raf proto-oncogene, serine/threonine kinase)
- BRCA1 (BRCA1 DNA repair associated)
- BRCA2 (BRCA2 DNA repair associated)
- CAV1 (caveolin 1)
- CBR1 (carbonyl reductase 1)
- CCL21 (C-C motif chemokine ligand 21)
- CCN5 (cellular communication network factor 5)
- CCR7 (C-C motif chemokine receptor 7)
- CD24 (CD24 molecule)
- CD44 (CD44 molecule (IN blood group))
- CDH1 (cadherin 1)
- CDKN2A (cyclin dependent kinase inhibitor 2A)
- CDKN2D (cyclin dependent kinase inhibitor 2D)
- CEMP1 (cementum protein 1)
- CHD5 (chromodomain helicase DNA binding protein 5)
- CHEK1 (checkpoint kinase 1)
- CSF2 (colony stimulating factor 2)
- CTBP1 (C-terminal binding protein 1)
- CTNNB1 (catenin beta 1)
- CXCL8 (C-X-C motif chemokine ligand 8)
- CYP2A7 (cytochrome P450 family 2 subfamily A member 7)
- DCC (DCC netrin 1 receptor)
- DLD (dihydrolipoamide dehydrogenase)
- DMBT1 (deleted in malignant brain tumors 1)
- ERBB4 (erb-b2 receptor tyrosine kinase 4)
- F2R (coagulation factor II thrombin receptor)
- FAP (fibroblast activation protein alpha)
- FOXO1 (forkhead box O1)
- GAST (gastrin)
- GJA5 (gap junction protein alpha 5)
- GLI1 (GLI family zinc finger 1)
- GLI3 (GLI family zinc finger 3)
- GSTP1 (glutathione S-transferase pi 1)
- H2AX (H2A.X variant histone)
- HCA1 (Hypercalciuria, absorptive, 1)
- HDAC2 (histone deacetylase 2)
- HNF4A (hepatocyte nuclear factor 4 alpha)
- ICAM1 (intercellular adhesion molecule 1)
- IL17RA (interleukin 17 receptor A)
- ILK (integrin linked kinase)
- IRF1 (interferon regulatory factor 1)
- KIF3A (kinesin family member 3A)
- KLF4 (KLF transcription factor 4)
- KRAS (KRas proto-oncogene, GTPase)
- LEF1 (lymphoid enhancer binding factor 1)
- LGR5 (leucine rich repeat containing G protein-coupled receptor 5)
- MAPRE1 (microtubule associated protein RP/EB family member 1)
- MCC (MCC regulator of Wnt signaling pathway)
- MDM2 (MDM2 proto-oncogene)
- MGMT (O-6-methylguanine-DNA methyltransferase)
- MIA (MIA SH3 domain containing)
- MIA-RAB4B (MIA-RAB4B readthrough (NMD candidate))
- MIR135B (microRNA 135b)
- MIR155 (microRNA 155)
- MIR21 (microRNA 21)
- MLH1 (mutL homolog 1)
- MOK (MOK protein kinase)
- MSH3 (mutS homolog 3)
- MSI1 (musashi RNA binding protein 1)
- MUTYH (mutY DNA glycosylase)
- MYC (MYC proto-oncogene, bHLH transcription factor)
- NES (nestin)
- NR3C2 (nuclear receptor subfamily 3 group C member 2)
- ODC1 (ornithine decarboxylase 1)
- OGG1 (8-oxoguanine DNA glycosylase)
- PAFAH1B1 (platelet activating factor acetylhydrolase 1b regulatory subunit 1)
- PALB2 (partner and localizer of BRCA2)
- PLG (plasminogen)
- PLK1 (polo like kinase 1)
- POLB (DNA polymerase beta)
- PPARD (peroxisome proliferator activated receptor delta)
- PPM1L (protein phosphatase, Mg2+/Mn2+ dependent 1L)
- PTCH1 (patched 1)
- PTGS2 (prostaglandin-endoperoxide synthase 2)
- RAC1 (Rac family small GTPase 1)
- RASSF1 (Ras association domain family member 1)
- RB1CC1 (RB1 inducible coiled-coil 1)
- REEP5 (receptor accessory protein 5)
- RET (ret proto-oncogene)
- SCN5A (sodium voltage-gated channel alpha subunit 5)
- SERPINE1 (serpin family E member 1)
- SGK1 (serum/glucocorticoid regulated kinase 1)
- SNORD138 (small nucleolar RNA, C/D box 138)
- SOX9 (SRY-box transcription factor 9)
- SPEN (spen family transcriptional repressor)
- TCF4 (transcription factor 4)
- TCF7L2 (transcription factor 7 like 2)
- TCHP (trichoplein keratin filament binding)
- TNF (tumor necrosis factor)
- TP53 (tumor protein p53)
- TSC1 (TSC complex subunit 1)
- USP7 (ubiquitin specific peptidase 7)
- VANGL1 (VANGL planar cell polarity protein 1)
- VCAM1 (vascular cell adhesion molecule 1)
